Organism: Homo sapiens
Source: Enrichr library Enrichr Submissions TF-Gene Coocurrence
Set type: genes that most often occur with a transcription factor in gene lists submitted by users
Resource: http://amp.pharm.mssm.edu/Enrichr

Genes (299):
ACTB, ACTG1, ALDOA, ANLN, ANP32B, ANP32E, ANXA1, ANXA2, ARHGAP11A, ARL6IP1, ASF1B, ASPM, ATAD2, AURKA, AURKB, B2M, BARD1, BHLHE40, BIRC5, BLM, BRCA1, BUB1, BUB1B, C1QBP, CBX3,
CCNA2, CCNB1, CCNB2, CCND1, CCNE2, CCNF, CDC20, CDC25A, CDC25C, CDC45, CDC6, CDC7, CDCA2, CDCA3, CDCA5, CDCA7, CDCA8, CDK1, CDKN3, CDT1, CENPA, CENPE, CENPF, CENPH, CENPK,
CENPM, CENPN, CENPU, CENPW, CEP55, CFL1, CHAF1A, CHAF1B, CHEK1, CKAP2, CKAP2L, CKS1B, CKS2, CLSPN, CSE1L, CSTB, DBF4, DBI, DDIT4, DDR2, DDX39A, DEK, DEPDC1, DEPDC1B, DHFR,
DLGAP5, DNAJC9, DNMT1, DTL, DUSP6, DUT, E2F8, ECT2, EEF1A1, EGR1, EIF4A1, ENO1, EPRS1, ERH, ESCO2, ESPL1, EXO1, EZH2, FABP5, FANCA, FANCD2, FANCI, FBL, FBXO5, FEN1,
FN1, FOS, FOXM1, FTH1, GAPDH, GINS1, GINS2, GMNN, GTSE1, H1-2, H2AX, H2AZ1, H2AZ2, H4C3, HELLS, HJURP, HMGA1, HMGB1, HMGB3, HMGN2, HMMR, HNRNPA1, HNRNPA2B1, HNRNPAB, HNRNPD,
HNRNPU, HOOK2, HSP90AA1, HSP90AB1, HSP90B1, HSPA5, HSPA8, HSPB1, HSPD1, HSPE1, ID2, ID3, IFITM3, INCENP, JPT1, JUN, KIF11, KIF14, KIF15, KIF18A, KIF18B, KIF20A, KIF20B, KIF22, KIF23,
KIF2C, KIF4A, KIFC1, KNL1, KNSTRN, KNTC1, KPNA2, LBR, LDHA, LDHB, LGALS1, LGALS3, LMNB1, LRIG1, MAD2L1, MCM10, MCM2, MCM3, MCM4, MCM5, MCM6, MCM7, MELK, MIF, MKI67,
MRPS12, MRPS7, MT2A, MTHFD2, MYBL2, MYC, NAP1L1, NASP, NCAPD2, NCAPG, NCAPG2, NCAPH, NCOA3, NDC80, NEIL3, NEK2, NME1, NOP56, NOP58, NPM1, NUCKS1, NUCLEOLIN, NUF2, NUSAP1, ODC1,
OIP5, ORC6, PABPC1, PAICS, PARP1, PBK, PCLAF, PCNA, PFN1, PGK1, PHGDH, PIMREG, PKM, PLK1, PLK4, POLE2, POLR1B, PPIA, PRC1, PRDX1, PRIM1, PRR11, PSAT1, PSMA7, PSRC1,
PTMA, PTTG1, RACGAP1, RAD51, RAD51AP1, RAD54L, RAN, RANBP1, RFC3, RFC4, RFC5, RNASEH2A, RPA3, RPL12, RPLP0, RPS24, RPS6, RRM1, RRM2, S100A10, S100A4, S100A6, SACK1D, SAT1, SET,
SGO1, SHCBP1, SKA1, SKA3, SLC25A5, SLC7A5, SMC2, SMC4, SNRPB, SNRPD1, SPAG5, SPC24, SPC25, SPDL1, SRSF2, SRSF3, SRSF7, STIL, STMN1, TACC3, TAGLN2, TFRC, THBS1, TIMELESS, TK1,
TMPO, TOP2A, TPI1, TPX2, TRIP13, TROAP, TTK, TUBA1A, TUBA1B, TUBA1C, TUBB, TUBB4B, TXNIP, TYMS, UBE2C, UBE2S, UBE2T, UHRF1, USP1, VIM, VRK1, WDHD1, YBX1, ZWINT

Set: HMGB2
